# OV7

Organism: Homo sapiens
Source: Harmonizome dataset Klijn et al., Nat. Biotechnol., 2015 Cell Line Gene Expression Profiles
Set type: cell line
Association: gene-cell line associations by differential expression of gene across cell lines
Measurement: gene expression by RNA-seq

cell line derived from ovary (Cancer Cell Line Encyclopedia)

High expression (392):
ANGPTL4, PNPLA3, FBLN1, ATP2B1, TBC1D8, PAPLN, SNED1, ABLIM3, TSC22D1-AS1, ATP2B1-AS1, TSPAN4, NFIC, IQCN, TNS2, HCN2, IGFBP4, FKBP5, PTPRG, IRS1, DNAPTP3, PGBD3, ITGA5, TMEM43, ERCC6, MBNL1-AS1,
TBC1D5, RECQL, NR2F1, HIVEP2, ANPEP, EOGT, TEX28, PLPP3, NRP1, TGFBR2, DNAJB4, PORCN, TIMP1, HIF1A, DIXDC1, TPCN1, CIRBP-AS1, PPFIBP1, ITGA10, CDC42EP3, ATG7, BMAL1, AOX1, OXSR1, SERPINB6,
CLMP, ROR1, HIF1A-AS2, SLC38A2, DUBR, FKBP7, BSG, TMEM44, MIR4442, RAF1, NGEF, TPM4, SLC44A1, MIR3605, HK1, NHERF2, PTPRG-AS1, PYROXD1, MRC2, AIG1, IQSEC2, RSU1, SLC26A6, GOLT1B, PLEKHA7,
TTLL11, RAB27B, SEC13, IL17RC, COL5A1, RPS6KA2, SPOCD1, RAPH1, CTSD, MIRLET7BHG, UACA, LOC100129046, WDFY2, CARS2, ATP13A2, SPECC1L, SRF, BCAR3, IL6ST, GCNT1, DAPK2, SLC22A23, BTD, PER1, PIERCE2,
STAC2, BCL6, MIR564, ISCA2, TGFB2, SLC22A4, RNF24, KLF6, MIR4321, FGD5-AS1, ITGB5, PHC2, PLOD2, LOC407835, GREB1L, TMEM42, EFNA5, KANK2, DCBLD1, LOC145694, ARPC4-TTLL3, EIF2AK4, FBN1, STEAP3, TRIM66,
ASMTL, INTS13, FBXL16, ZFYVE28, OSBPL10, SH3BP4, ARPC4, MACIR, SLC4A7, FAM167A, SLC12A8, TNXB, GADD45B, COPS8, HOXB3, TADA3, CNOT10, MAOA, HEG1, SNHG28, GPR135, JAGN1, TPBG, NPC2, CD99L2,
C3orf18, GAS2L1, OGG1, NUDT16, TUBG1, KLF9, PODNL1, FLVCR2, OLFML2A, ZHX3, GLB1, GPSM2, DCUN1D3, HRH1, SEC14L1, NPC1, CRELD1, LOC644762, FADS3, GAS6, TRNT1, VCAN, TIPARP-AS1, AZI2, CD14,
NKD2, AMH, FLNB, TMEM158, HOXB7, ERRFI1, MAP3K6, ABHD8, ATOH8, MT1X, ZNF575, MIR3936HG, GEMIN2P2, TPST1, SETD5, PINK1, MIR4709, VCL, HDLBP, SLC9D1, CDCP1, CHST7, HPCAL1, SELENOP, LRRC17,
ERGIC2, CCDC152, BCL3, KLF16, TATDN2, MKRN2, CMC1, REP15, DRC10, MLLT1, TCEA2, ITPR2, PRR7, FLJ42351, MYH9, BMAL2, RPEL1, NPR3, MVP, REPS2, LOC100507546, EBPL, REEP3, ANKRD28, DNAJC25-GNG10,
MFGE8, TANC2, NID2, DVL1, MAP4K4, GLT8D1, SCN1B, NEXN-AS1, TSC22D3, APPL2, CHST3, SEC14L2, ITGB1, CYSRT1, DPP9-AS1, POFUT4, BRK1, FSTL3, POLR2L, ARHGAP35, ACOT1, TRIM7, ABCC4, RAD50, MAP4,
PAQR5, SCML1, PROS1, NEXN, THBS1, DHX29, NT5E, TUBG2, ABTB2, FADS2, MOSMO, DYNC1LI1, MT2A, CITED2, CCNH, TACR2, RUNX2, SQOR, ELOB, TRIOBP, A4GALT, SUMF1, CREB3L1, CCN2, RERE,
GLIS2, MIPEPP3, NPB, EHBP1, MAPKAPK3, NCKIPSD, NIM1K, RAB5A, TMEM187, CSNK1G2, OGFRL1, ERMARD, MED21, NT5C1B, LOC100130547, VTN, LOX, FLJ21408, MIR4793, MIR2277, HSPB6, DYNC2H1, TCEAL3, SCG2, IRS2,
RNF224, FLNB-AS1, SPOCK1, EMC1, GTF2F2, CYP20A1, PXN-AS1, CCDC13, ILK, SAP30L-AS1, KLF4, PIGV, SEC22C, COL12A1, RAD18, RAET1G, SPRED1, TAB2, ZBTB7A, LOC100132215, DUSP1, RAB11FIP3, ITGA3, PTPRM, CCDC80,
LOC399900, FGFR1OP2, PTGER4, RETSAT, ERGIC1, PITPNC1, IKBIP, GPAM, STX4, MMD, SECTM1, GALNT10, CSF1, ZNF668, DPP9, LTBP3, AP2A2, ELK3, MIR4687, LMF2, FAM20A, MRPL52, RIN3, LDHB, PTCD2,
BMP4, TICAM2, POLN, RUSC1-AS1, NPIPA2, NPIPA3, CAPZB, NEK10, ZBTB47, MIR4800, LRP5, RRBP1, MIR4746, RIN1, PML, PLIN3, SLC39A13, FTSJ1, KPNA3, ADGRG2, CENPB, PLIN2, TBC1D4, DECR2, VEGFA,
SEMA4B, GOPC, TSEN2, STXBP5-AS1, PLA2G4C, LOC124685, RN7SL1, C3, PLBD2, CNKSR3, SLC30A4, PRG4, LOC391322, HOXC6, IL13RA1, TPST2, C1GALT1

Low expression (583):
TBL1XR1, ARLN, KLHDC4, FBXO16, YWHAEP1, SLC2A4, CDK18, TMC6, GGA2, BLOC1S2, CD101, EPB41, SMYD4, FZD3, ICMT-DT, POLR2C, SLC29A3, BDH2, STARD10, POTEKP, ADCY4, OXR1, IST1, KIF21B, TMEM200B,
SIAH1, ITPKB, BICDL3P, MIR4728, LOC100507577, LOC645405, PEX5, GOT1, IRF5, BTG2, HPCA, DYDC2, ZBED3-AS1, FRG1BP, EBF4, ZFP1, TMEM182, WNT10B, MYB, FAM151A, CCDC148, KLHL8, TRUB1, PLA2G12A, ARAP2,
PCDHB13, KMT5B, N4BP1, BTRC, ZNF821, MYLK3, TMEM268, CFAP20, GPT2, RAVER2, LCOR, SERGEF, ALDH5A1, COX15, FBXW7, MSX1, MREG, TSPAN33, ZFPM1, CSNK2A2, SMC1B, AKAP3, TMEM101, HIF1AN, VPS35,
FKBP4, GINS2, GABARAPL2, TXNL4B, EXPH5, PSD, TAS2R19, MED9, PSTPIP1, TMEM192, LRBA, TRAPPC2L, RSPH1, FAM186B, COX4I1, KCNIP4, SLC60A1, EMID1, ADAP1, RABEP1, PELI1, AP1G1, LOC100134091, SRCIN1, KLHL3,
SECISBP2, SLC37A1, PRRG4, CENPBD1P, UBE2D3, FAM204A, RNU7-1, TBC1D30, RAPGEF5, PDE6B, CACNA1C, NDRG2, CLTRN, PIK3AP1, RETREG1, TGIF2, LGALSL, MIR4720, DNAJA2, MARCHF5, NECAP1, FRMD4B, DNAJB13, BRD7, CTSH,
ATMIN, PRXL2A, HSDL1, SLC7A5, CMC2, ZFYVE27, PRR29, KLHL13, ACOT11, MAP3K1, CHRM4, XPNPEP1, PPP1R13B, SOS1-IT1, GPR160, ZNF232, USP38, LOC100129215, TEX19, SLC67A2, LRFN1, ENO4, PCP2, CSNK1G1, MIR4453,
MRPL43, LONP2, PRR5, DCLRE1A, SETD6, NR3C2, WWP2, EXOC6, ADCY7, PPP2R2D, RB1, BAHD1, RASSF2, MARCKSL1, ARMH3, COX10, TMEM170A, ABRAXAS2, ERBB2, CXCL16, CACNB3, NHLRC2, USP10, ENOPH1, SNX10,
TMC8, SLC43A2, CDKN1C, PELP1, ORC6, LOC100506114, SLC17A7, TERF2IP, FAM81A, ATP8A1, LOC284023, PRMT7, SEMA4D, NPL, NEO1, TLL2, TMEM139, LAMTOR3, PRDX3, SLC25A4, HOMER1, GOT2, ADARB1, MVB12B, COQ9,
ARFIP1, HTR2B, DHRS7B, PLEKHG1, COX19, MARCHF9, RN7SK, FANK1, NUTF2, KCP, DDX28, CA11, SNORA53, VAC14, R3HCC1L, DACT3, LRRC8B, PRMT9, DEF8, SSBP3, CIAO2A, SLC25A11, HMGN5, MIR1182, TERT,
CNNM3-DT, RASGRF1, FAM169A, IKZF5, DHDH, GSTM1, CACHD1, RBM20, PSMD7, HAX1, ATAD1, ZC3H8, GLTPD2, FA2H, MPP2, GAL3ST4, PDE8A, TNKS2, NDUFB8, CMTR2, SEPTIN3, DOK4, METTL14, TIAM1, SMARCA5,
ZRANB1, PDP2, CHRNB1, ZBTB10, KDM5A, LITAF, LONRF1, CAGE1, RAD51AP1, CWF19L1, CMIP, TMEM229B, MAP1LC3B2, HSBP1, RANBP10, CIAPIN1, PARD6B, NDUFA9, DEF6, TRPS1, INTS12, TEX9, SCAMP5, LRP6, PRPSAP2,
SLC7A6OS, ZNF704, FUT2BP, OGA, DUSP16, NCOA1, ZNF805, MED28, MED11, MLYCD, PSTK, MIR3682, GRHL1, KDM7A-DT, SFXN4, RHBDL3, CREBL2, OBSCN, SMNDC1, HSPA12A, PTP4A3, ANKRD46, LIMK2, SH3BP1, CBFB,
RPAIN, CTCF, IGF1R, SPTBN2, PSME3IP1, IL11, LOC643770, RAB11FIP4, MRM3, IFRD1, HELZ, SERTAD2, SNHG29, RAP1GAP, FAM135A, MOB1B, PSMB6, ZNG1F, CHUK, DRC1, ECHS1, WBP11, ZBTB49, PDE8B, FAXC,
BAMBI, ITM2C, SEC24B, PLEKHB1, EIF4E, LOH12CR2, MAGOHB, GPLD1, BCL7B, PEMT, BAZ1B, CACUL1, NOAZFP, RNF167, THAP6, KCNQ1, ARHGAP30, POLL, FCHO1, YWHAE, GFOD2, MLF2, LINC00674, RHPN2, FHDC1,
RIMS3, ANO1, MED12L, DIAPH2, AIMP1, CIAO2B, VPS4A, PHB2, SPATC1L, RAB15, OLFM2, CCNJ, SYNE2, GLOD4, TBL2, BACH2, CDKN2AIP, KIAA0232, DENND11, N4BP2, CARMIL2, RGS16, RFWD3, CDS1, WDR59,
SNN, KCTD15, EXOSC6, DRG2, EXOSC1, ZDHHC13, STOX1, BRF2, ITGA2B, ATPAF2, LDB1, SERINC5, SLC16A6, PPID, FBXO17, LOC642423, CCDC85C, RUNDC3B, AIF1L, BCL7A, LOC283693, HOOK1, JAKMIP3, MED13L, MANEAL,
CCDC186, ATXN1L, CITED1, NUDT21, SLC23A1, ICOSLG, POM121C, CLCN4, LAMP3, ABCC11, PLCL2, CKLF, CUX1, TAMALIN, NXPH4, CCDC136, EMC8, USP46, GOLGA7, ROCK1P1, BICDL1, USP27X, CCDC121, PIP4K2C, NATD1,
GGCT, DIPK1B, LOC100129361, SHOC2, INAVA, ARSG, ACBD7, KNDC1, CNOT1, E2F8, KAZN, PTGFRN, COX18, PRKAR2B, C2orf72, OSBPL2, PPM1K, TAPT1, LIN54, NUP210, FABP6, ZNF286A, C10orf88, FAM89A, CKLF-CMTM1,
BCCIP, MRFAP1L1, EPOP, TOP1MT, RAG1, N4BP3, TMEM256, FGD3, AKTIP, C8orf33, C10orf95-AS1, SLC3A2, SLC18A2, ARRB2, MYO7A, ELAPOR2, CLCN3, GJA9, DRC4, AKAP10, PPIP5K1, NRXN2, MRPL51, MFAP3L, JPH3,
ASRGL1, SNORD49B, GOLGA7B, SPSB2, CD83, PLEKHH1, NDUFC1, ZNRF1, ZFAS1, BCL2, HES6, POU2F1, TAF5, WDR38, CDKL5, SPAG1, CDKN1B, TIAL1, LRATD2, BIK, SNORD89, ID2-AS1, AP1AR, RAB33B, SMARCAD1,
ABCA11P, C4orf33, PRUNE1, SFMBT1, PDRG1, SNORD65, TMEM184C, PHAF1, PNRC2, DDX19A, STAU2, TESK2, VAC14-AS1, ZCCHC14, TMEM51-AS1, CENPN, GMFG, SF3B3, DGAT2, CD4, TMEM54, KATNB1, GATA2, C10orf95, MAPRE3,
SCARF1, MARVELD3, LOC100130093, KARS1, RHNO1, LDLRAD4, COPS3, GRAMD4, TMEM208, NMU, BRME1, COBLL1, SHMT2, SPARCL1, SH3BGRL2, DHX32, LARGE2, SARAF, DUS2, KDM7A, GAN, NUP93, TERF2, TTC19, URAHP,
SENP3-EIF4A1, HIC2, MYL5, FMNL3, RNF157-AS1, MAP1LC3B, GSTCD, DBNDD1, MUC4, HTT, RRAGD, LOC440300, ZNF641, ZSWIM5, SLC38A7, RASGRP4, LINC01547, HADH, BBIP1, CCNI, TSPAN14, RHBDD2, COX17, PITPNA-AS1, EDC4,
SCYL2, CYFIP2, PHACTR1, SOWAHD, DHX38, LOC389765, C1QL3, ZC3H18
